microRNA set: axon cytoplasm (GO:1904115)
Species: Homo sapiens
Database: miEAA, GO Annotations indirect mature

microRNAs (6):
- hsa-miR-374b-3p
- hsa-miR-4274
- hsa-miR-769-5p
- hsa-miR-4524a-5p
- hsa-miR-4524b-5p
- hsa-miR-4519
